# ribosome biogenesis (GO:0042254)

Organism: Danio rerio
Source: FishEnrichr library GO Biological Process 2018
Set type: genes annotated to a Gene Ontology biological process

Genes (51):
aamp, abce1, bms1, bysl, dis3, dis3l2, dkc1, dlx2a, ebna1bp2, gar1, gnl3l, heatr3, imp3, imp4, kri1, ltv1, mdn1, mrto4, mtg1, nip7, noc2l, nol6, nol9, nom1, nop10,
nop16, npm1a, npm1b, nvl, nwd2, pak1ip1, polr1c, polr1d, pop4, ran, rpf1, rpl14, rpl26, rpl35a, rps7, rpsa, rrp1, rrp7a, rrs1, sbds, urb2, utp25, wdr36, wdr43, wdr74,
znf622
